GO term: palmitoyl-CoA 9-desaturase activity
Species: Saccharomyces cerevisiae S288C
Database: Gene Ontology annotations
Description: Catalysis of the reaction: hexadecanoyl-CoA + 2 Fe(II)-[cytochrome b5] + O2 + 2 H(+) = (9Z)-hexadecenoyl-CoA + 2 Fe(III)-[cytochrome b5] + 2 H2O.
Identifier: GO:0032896
Synonyms: palmitoyl-CoA delta9-desaturase activity
Parent terms: is a acyl-CoA desaturase activity
Aspect: molecular function
Evidence codes: EXP inferred from experiment; IEA electronic annotation

Genes annotated directly (1):
- OLE1 (stearoyl-CoA 9-desaturase): enables, EXP PMID:2674136; IEA
